SAMD10 (Homo sapiens): relations recorded in MSigDB transcription factor motif sets

SAMD10 has its expression controlled by E4F1; EGR1; EGR2; EGR3; ELK1; LEF1; MYOD1; NRF1; SP1; TCF3.